Organism: Homo sapiens
Source: Harmonizome dataset GO Biological Process Annotations 2023
Set type: biological process
Association: gene-biological process associations from curated gene annotations
Measurement: association by literature curation

Genes (24):
ATP11A, BDNF, BHLHA15, BHLHE41, CCN3, CEACAM5, DMPK, FBXO22, HDAC1, HDAC3, HDAC4, HDAC5, HDAC9, MAML1, MAPK14, MMP14, MYOG, NKX2-5, PIEZO1, RBM24, SIK1, SMYD1, TMEM119, XBP1

Set: regulation of myotube differentiation
Any process that modulates the frequency, rate or extent of myotube differentiation. Myotube differentiation is the process in which a relatively unspecialized cell acquires specialized features of a myotube cell. Myotubes are multinucleated cells that are formed when proliferating myoblasts exit the cell cycle, differentiate and fuse. (Gene Ontology, GO_0010830)
Link: http://amigo.geneontology.org/amigo/term/GO_0010830
